Organism: Mus musculus
Source: Gene Ontology annotations
Aspect: molecular function
Evidence codes: IBA biological aspect of ancestor; IDA direct assay; IEA electronic annotation; IMP mutant phenotype; ISO sequence orthology

Genes annotated directly (6):
- Ehmt1: enables, IDA PMID:15774718; IEA
- Ehmt2 (euchromatic histone lysine N-methyltransferase 2): enables, IDA PMID:15774718; IMP PMID:17212651; IEA
- Ezh1 (enhancer of zeste 1 polycomb repressive complex 2 subunit): enables, IDA PMID:19303854; IEA; IBA; ISO
- Ezh2 (enhancer of zeste 2 polycomb repressive complex 2 subunit): enables, IMP PMID:16717091; IEA; IBA; ISO
- Jarid2 (jumonji and AT-rich interaction domain containing 2): contributes to, IDA PMID:20064376
- Nsd3 (nuclear receptor binding SET domain protein 3): enables, IDA PMID:16682010; IEA

Shown not to apply (1):
- Jarid2 : contributes to, IDA PMID:20064375

GO term: histone H3K27 methyltransferase activity
Catalysis of the reaction: S-adenosyl-L-methionine + histone H3 L-lysine (position 27) = S-adenosyl-L-homocysteine + histone H3 N6-methyl-L-lysine (position 27). This reaction is the addition of a methyl group to the lysine residue at position 27 of the histone H3 protein.
Identifier: GO:0046976
Synonyms: histone H3K27 methylase activity; histone lysine N-methyltransferase activity (H3-K27 specific); histone methylase activity (H3-K27 specific); histone methylase activity (H3-K56 specific); histone methyltransferase activity (H3-K27 specific); histone-H3K27 methyltransferase activity
Parent terms: is a protein-lysine N-methyltransferase activity; is a histone H3 methyltransferase activity
Child terms with annotated genes: histone H3K27 trimethyltransferase activity (3); histone H3K27 dimethyltransferase activity (1)
